Relations of Homo sapiens CDS1 in curated interaction databases, through Pathway Commons

CDS1 interacts with ACKR2 (BioGRID) [PMID 33961781]; ALDH3A2 (BioGRID) [PMID 35271311]; APOD (BioGRID) [PMID 33961781]; AQP3 (BioGRID) [PMID 33961781]; C5AR1 (BioGRID) [PMID 33961781]; CACNG6 (BioGRID) [PMID 33961781]; CD63 (BioGRID) [PMID 33961781]; CDC25C (BioGRID) [PMID 10681541]; CDS2 (BioGRID) [PMID 33961781, 35271311]; CMTM5 (BioGRID) [PMID 33961781]; CRELD1 (BioGRID) [PMID 33961781]; CSPG5 (BioGRID) [PMID 33961781]; CXCR4 (BioGRID) [PMID 33961781]; DDX39A (BioGRID) [PMID 32393512]; FAM209A (IntAct/BioGRID) [PMID 32296183]; FASN (BioGRID) [PMID 35271311]; FPR1 (BioGRID) [PMID 33961781]; GCGR (BioGRID) [PMID 33961781]; GPR12 (BioGRID) [PMID 33961781]; GPR151 (BioGRID) [PMID 33961781]; GPR182 (BioGRID) [PMID 33961781]; GRIN1 (BioGRID) [PMID 33961781]; GRPR (IntAct/BioGRID) [PMID 28514442, 33961781]; HCST (BioGRID) [PMID 33961781]; HNRNPL (BioGRID) [PMID 28611215].
CDS1 interacts with HTR2C (BioGRID) [PMID 33961781]; IGDCC4 (BioGRID) [PMID 33961781]; ITGB1 (IntAct/BioGRID) [PMID 28514442]; KRTCAP2 (BioGRID) [PMID 33961781]; MUC15 (IntAct/BioGRID) [PMID 26186194, 28514442, 33961781]; NIPAL1 (BioGRID) [PMID 33961781]; NSDHL (BioGRID) [PMID 35271311]; ONECUT1 (BioGRID) [PMID 33961781]; REEP6 (IntAct/BioGRID) [PMID 28514442, 33961781]; RETREG3 (IntAct/BioGRID) [PMID 32296183]; SCAMP2 (BioGRID) [PMID 33961781]; SCN2B (IntAct/BioGRID) [PMID 26186194, 28514442, 33961781]; SLC10A6 (IntAct/BioGRID) [PMID 32296183]; SLC13A4 (IntAct/BioGRID) [PMID 32296183]; SLC22A4 (BioGRID) [PMID 33961781]; SLC22A9 (IntAct/BioGRID) [PMID 28514442, 33961781]; SNX27 (IntAct/BioGRID) [PMID 28514442, 33961781]; TACR1 (BioGRID) [PMID 33961781]; TMEM237 (IntAct/BioGRID) [PMID 32296183]; TSPAN15 (BioGRID) [PMID 33961781]; TSPAN6 (IntAct/BioGRID) [PMID 28514442, 33961781]; TTYH1 (BioGRID) [PMID 33961781]; UBE2J1 (IntAct/BioGRID) [PMID 32296183]; VIPR2 (IntAct/BioGRID) [PMID 28514442, 33961781]; VSIG1 (IntAct/BioGRID) [PMID 28514442, 33961781].
CDS1 interacts with VSIG2 (IntAct/BioGRID) [PMID 26186194, 28514442, 33961781]; YIPF3 (IntAct/BioGRID) [PMID 28514442, 33961781].
CDS1 is in a complex with MUS81 (CORUM) [PMID 11741546].